Lymphoma, Follicular, Grade 1
Homo sapiens, Enrichr library DisGeNET

Set type: genes associated with a disease
Resource: https://www.disgenet.org

Genes (24):
- ATP6AP1 (ATPase H+ transporting accessory protein 1)
- ATP6V1B2 (ATPase H+ transporting V1 subunit B2)
- BCL10 (BCL10 immune signaling adaptor)
- BCL2 (BCL2 apoptosis regulator)
- CD5 (CD5 molecule)
- CD86 (CD86 molecule)
- CREBBP (CREB binding lysine acetyltransferase)
- DLEU1 (deleted in lymphocytic leukemia 1)
- EBF1 (EBF transcription factor 1)
- EZH2 (enhancer of zeste 2 polycomb repressive complex 2 subunit)
- IFNA2 (interferon alpha 2)
- KDSR (3-ketodihydrosphingosine reductase)
- KMT2D (lysine methyltransferase 2D)
- LPP (LIM domain containing preferred translocation partner in lipoma)
- MME (membrane metalloendopeptidase)
- MTHFR (methylenetetrahydrofolate reductase)
- MTR (5-methyltetrahydrofolate-homocysteine methyltransferase)
- MYD88 (MYD88 innate immune signal transduction adaptor)
- PVT1 (Pvt1 oncogene)
- RRAGC (Ras related GTP binding C)
- SELL (selectin L)
- SLC14A2 (solute carrier family 14 member 2)
- TNFAIP3 (TNF alpha induced protein 3)
- TYMS (thymidylate synthetase)
